GO term: RSF complex
Species: Arabidopsis thaliana
Database: Gene Ontology annotations
Description: An ISWI complex that contains an ATPase subunit of the ISWI family (SNF2H in mammals) and an RSF1 homolog. It mediates nucleosome deposition and generates regularly spaced nucleosome arrays. In mammals, RSF is involved in regulation of transcription from RNA polymerase II promoters).
Identifier: GO:0031213
Synonyms: remodeling and spacing factor complex
Parent terms: is a ISWI-type complex
Aspect: cellular component
Evidence codes: IEA electronic annotation

Genes annotated directly (2):
- AT1G18950 (DDT domain superfamily): part of, IEA
- AT5G25580 (uncharacterized protein): part of, IEA
